acyl binding
Danio rerio, Gene Ontology annotations

Binding to an acyl group, any group formally derived by removal of the hydroxyl group from the acid function of a carboxylic acid.

Identifier: GO:0000035
Parent terms: is a small molecule binding
Aspect: molecular function
Evidence codes: IBA biological aspect of ancestor; IDA direct assay

Genes annotated directly (2):
- ndufab1b (NADH:ubiquinone oxidoreductase subunit AB1b): enables, IBA
- sirt5 (sirtuin 5): enables, IDA PMID:29044784
